# hydrolase activity, acting on acid anhydrides, in phosphorus-containing anhydrides

Organism: Arabidopsis thaliana
Source: Gene Ontology annotations
Aspect: molecular function
Further genes annotated only to more specific terms: 840
Evidence codes: IEA electronic annotation

Catalysis of the hydrolysis of any acid anhydride which contains phosphorus.

Genes annotated directly: enables, IEA (10):
- AT1G20720 (RAD3-like DNA-binding helicase protein)
- AT1G79890 (RAD3-like DNA-binding helicase protein)
- AT1G48360 (zinc ion binding/nucleic acid binding/hydrolase)
- AT5G05130 (DNA/RNA helicase protein)
- RAD5 (DNA/RNA helicase protein)
- AT1G79950 (RAD3-like DNA-binding helicase protein)
- AT5G43530 (Helicase protein with RING/U-box domain-containing protein)
- AT1G20750 (RAD3-like DNA-binding helicase protein)
- AT5G07400 (forkhead-associated domain-containing protein / FHA domain-containing protein)
- UVH6 (RAD3-like DNA-binding helicase protein)

Identifier: GO:0016818
Parent terms: is a hydrolase activity, acting on acid anhydrides
Child terms with annotated genes: pyrophosphatase activity (842); RNA NAD+-cap (NAD+-forming) hydrolase activity (1)
